tumor prolapse frequency increased
Caenorhabditis elegans, WormBase phenotype annotations

Animals with a tumorous germline exhibit an increased frequency of the presence of a tumor prolapse, a protrusion of tumor cells from the vulva, compared to control.

Identifier: WBPhenotype:0002397
Parent terms: is a exploded through vulva

Genes whose perturbation gives this phenotype (2):
- lgg-3 (Ubiquitin-like protein atg-12): (RNAi) WBPaper00049105
- atg-7 (Ubiquitin-like modifier-activating enzyme ATG7): (RNAi) WBPaper00049105
